microRNA set: Colorectal Neoplasms Hereditary Nonpolyposis
Species: Homo sapiens
Database: miEAA, MNDR precursor

microRNAs (141):
- hsa-let-7a-1
- hsa-let-7a-2
- hsa-let-7a-3
- hsa-let-7f-1
- hsa-let-7f-2
- hsa-mir-1-1
- hsa-mir-1-2
- hsa-mir-101-1
- hsa-mir-101-2
- hsa-mir-103a-1
- hsa-mir-103a-2
- hsa-mir-103b-1
- hsa-mir-103b-2
- hsa-mir-105-1
- hsa-mir-105-2
- hsa-mir-1184-1
- hsa-mir-1233-1
- hsa-mir-1233-2
- hsa-mir-124-1
- hsa-mir-124-2
- hsa-mir-124-3
- hsa-mir-125b-1
- hsa-mir-125b-2
- hsa-mir-128-1
- hsa-mir-128-2
- hsa-mir-1285-1
- hsa-mir-1285-2
- hsa-mir-129-1
- hsa-mir-129-2
- hsa-mir-1302-1
- hsa-mir-1302-2
- hsa-mir-1302-3
- hsa-mir-1302-4
- hsa-mir-1302-5
- hsa-mir-1302-6
- hsa-mir-1302-7
- hsa-mir-1302-8
- hsa-mir-133a-1
- hsa-mir-133a-2
- hsa-mir-135a-1
- hsa-mir-135a-2
- hsa-mir-138-1
- hsa-mir-138-2
- hsa-mir-151a
- hsa-mir-153-1
- hsa-mir-153-2
- hsa-mir-16-1
- hsa-mir-16-2
- hsa-mir-181a-1
- hsa-mir-181a-2
- hsa-mir-181b-1
- hsa-mir-181b-2
- hsa-mir-194-1
- hsa-mir-194-2
- hsa-mir-196a-1
- hsa-mir-196a-2
- hsa-mir-1972-1
- hsa-mir-199a-1
- hsa-mir-199a-2
- hsa-mir-19b-1
- hsa-mir-19b-2
- hsa-mir-203a
- hsa-mir-218-1
- hsa-mir-218-2
- hsa-mir-24-1
- hsa-mir-24-2
- hsa-mir-26a-1
- hsa-mir-26a-2
- hsa-mir-29b-1
- hsa-mir-29b-2
- hsa-mir-30c-1
- hsa-mir-30c-2
- hsa-mir-3130-1
- hsa-mir-3130-2
- hsa-mir-3179-1
- hsa-mir-3179-2
- hsa-mir-3179-3
- hsa-mir-320b-1
- hsa-mir-320b-2
- hsa-mir-320c-1
- hsa-mir-320c-2
- hsa-mir-320d-1
- hsa-mir-320d-2
- hsa-mir-329-1
- hsa-mir-329-2
- hsa-mir-371a
- hsa-mir-376a-1
- hsa-mir-376a-2
- hsa-mir-378d-1
- hsa-mir-378d-2
- hsa-mir-450a-1
- hsa-mir-450a-2
- hsa-mir-451a
- hsa-mir-486-1
- hsa-mir-509-1
- hsa-mir-509-2
- hsa-mir-509-3
- hsa-mir-512-1
- hsa-mir-512-2
- hsa-mir-513a-1
- hsa-mir-513a-2
- hsa-mir-514a-1
- hsa-mir-514a-2
- hsa-mir-514a-3
- hsa-mir-515-1
- hsa-mir-515-2
- hsa-mir-516a-1
- hsa-mir-516a-2
- hsa-mir-516b-1
- hsa-mir-516b-2
- hsa-mir-518a-1
- hsa-mir-518a-2
- hsa-mir-519a-1
- hsa-mir-519a-2
- hsa-mir-521-1
- hsa-mir-521-2
- hsa-mir-526a-1
- hsa-mir-526a-2
- hsa-mir-548a-1
- hsa-mir-548a-2
- hsa-mir-548a-3
- hsa-mir-548d-1
- hsa-mir-548d-2
- hsa-mir-550a-1
- hsa-mir-550a-2
- hsa-mir-550a-3
- hsa-mir-550b-1
- hsa-mir-550b-2
- hsa-mir-663a
- hsa-mir-664a
- hsa-mir-7-1
- hsa-mir-7-2
- hsa-mir-7-3
- hsa-mir-9-1
- hsa-mir-9-2
- hsa-mir-9-3
- hsa-mir-92a-1
- hsa-mir-92a-2
- hsa-mir-941-1
- hsa-mir-941-3
- hsa-mir-941-4
